Natural killer cell, Liver
Homo sapiens, CellMarker 2.0

Cell Ontology: CL:0000623
Papers: T gamma/delta hepatosplenic lymphoma in a heart transplant patient after an Epstein-Barr virus positive lymphoproliferative disorder: a case report. Cancer 1998 (PMID 9486591) | Resident human hepatic lymphocytes are phenotypically different from circulating lymphocytes. Journal of hepatology 1998 (PMID 9537869) | Mass cytometry reveals a distinct immunoprofile of operational tolerance in pediatric liver transplantation. Pediatric transplantation 2016 (PMID 27781378) | Fine needle aspirates comprehensively sample intrahepatic immunity. Gut 2019 (PMID 30487267) | 29-Color Flow Cytometry: Unraveling Human Liver NK Cell Repertoire Diversity. Frontiers in immunology 2019 (PMID 31798596) | Natural Killer Cells: Potential Biomarkers and Therapeutic Target in Autoimmune Diseases. Frontiers in immunology 2021 (PMID 33679757) | Resolving the graft ischemia-reperfusion injury during liver transplantation at the single cell resolution. Cell death & disease 2021 (PMID 34103479) | Creation of a Single Cell RNASeq Meta-Atlas to Define Human Liver Immune Homeostasis. Frontiers in immunology 2021 (PMID 34335581)
Tissue: Liver
Condition: normal

Marker genes (18):
- B3GAT1 (beta-1,3-glucuronyltransferase 1): reported as CD57; experiment (PMID 35173710)
- CD69 (CD69 molecule): experiment (PMID 35173710)
- CX3CR1 (C-X3-C motif chemokine receptor 1): experiment (PMID 35173710)
- CXCR6 (C-X-C motif chemokine receptor 6): experiment (PMID 30487267)
- FCGR3A (Fc gamma receptor IIIa): reported as CD16; experiment (PMID 27781378, 34335581, 35173710)
- FCGR3A26: experiment (PMID 34103479)
- GNLY (granulysin): experiment (PMID 35361683)
- ITGA5 (integrin subunit alpha 5): reported as CD49e; experiment (PMID 31798596, 35173710)
- KIR2DL1 (killer cell immunoglobulin like receptor, two Ig domains and long cytoplasmic tail 1): experiment (PMID 35173710)
- KLRC2 (killer cell lectin like receptor C2): reported as NKG2C; experiment (PMID 35173710)
- KLRD1 (killer cell lectin like receptor D1): reported as CD94; experiment (PMID 35173710)
- KLRF: experiment (PMID 34335581)
- KLRF1 (killer cell lectin like receptor F1): experiment (PMID 34986867)
- KLRK1 (killer cell lectin like receptor K1): reported as NKG2D; experiment (PMID 35173710)
- NCAM1 (neural cell adhesion molecule 1): reported as CD56; experiment (PMID 9486591, 9537869); review (PMID 33679757)
- NCR1 (natural cytotoxicity triggering receptor 1): experiment (PMID 35173710)
- NKG7 (natural killer cell granule protein 7): experiment (PMID 35361683)
- SELL (selectin L): reported as CD62L; experiment (PMID 35173710)
